Curated Gene Ontology annotations of one organism
Evidence codes: EXP inferred from experiment

extracellular region (cellular component, GO:0005576)
- Q9IAT9 (Basic phospholipase A2 homolog BnSP-7): located in, EXP PMID:10860537
- C0HJU2 (Snake venom metalloproteinase BpMP-1): located in, EXP PMID:22008900
- B5AR80 (L-amino-acid oxidase): located in, EXP PMID:19135502
- C0HJU3 (Acidic phospholipase A2): located in, EXP PMID:17451767
- Q9I9R4 (Snake venom metalloproteinase neuwiedase): located in, EXP PMID:11032408

A2-type glycerophospholipase activity (molecular function, GO:0004623)
- C0HJU3: enables, EXP PMID:17451767

L-amino-acid oxidase activity (molecular function, GO:0001716)
- B5AR80: enables, EXP PMID:19135502

L-phenylalaine oxidase activity (molecular function, GO:0106329)
- B5AR80: enables, EXP PMID:19135502

Organism: Bothrops pauloensis
